# developmental and epileptic encephalopathy 107

Organism: Rattus norvegicus
Source: Alliance of Genome Resources disease annotations
Evidence codes: IEA electronic annotation

A developmental and epileptic encephalopathy characterized by onset of seizures in the first months of life, severe global developmental delay, profound intellectual disability, progressive microcephaly, and hypotonia that has material basis in homozygous mutation in the NAPB gene on chromosome 20p11.

Associated genes (1):
- Napb (NSF attachment protein beta): implicated via orthology, IEA based on NAPB (Hsa)

Identifier: DOID:0070393
Synonyms: DEE107; early infantile epileptic encephalopathy 107; NAPB-RELATED CONDITION
Parent terms: is a autosomal recessive disease; is a developmental and epileptic encephalopathy
